Organism: Xenopus tropicalis
Source: Gene Ontology annotations
Aspect: biological process
Evidence codes: ISS sequence or structural similarity

Genes annotated directly (2):
- sia1 (siamois homeodomain 1): acts upstream of or within, ISS
- irx1 (iroquois homeobox 1): acts upstream of or within, ISS

GO term: Spemann organizer formation at the dorsal lip of the blastopore
Formation of the specialized region at the dorsal lip of the blatopore of the embryo that acts as the main signaling center establishing the vertebrate body plan.
Identifier: GO:0060062
Synonyms: Spemann's organizer formation at the dorsal lip of the blastopore; Spemann-Mangold organizer formation at the dorsal lip of the blastopore
Parent terms: is a Spemann organizer formation
